Set: GTP metabolic process (GO:0046039)
Species: Danio rerio
Database: FishEnrichr library GO Biological Process GeneRIF
Set type: genes linked to the term through PubMed papers that mention both

Genes (10):
- cc2d2a (coiled-coil and C2 domain containing 2A)
- cdh2 (cadherin 2, type 1, N-cadherin (neuronal))
- dre-mir-722 (microRNA 722)
- gnb1a (G protein subunit beta 1a)
- itga8 (integrin subunit alpha 8)
- kctd13 (potassium channel tetramerization domain containing 13)
- pcdh15a (protocadherin-related 15a)
- rab8a (RAB8A, member RAS oncogene family)
- rac2 (Rac family small GTPase 2)
- srgap2 (SLIT-ROBO Rho GTPase activating protein 2)
